Organism: Homo sapiens
Source: Enrichr library Rare Diseases AutoRIF ARCHS4 Predictions
Set type: genes associated with a disease
Resource: https://amp.pharm.mssm.edu/geneshot/

Genes (200):
ABTB1, ACSL1, ADA2, ADAM8, ADGRE2, ADGRE5, ADORA2A, AKNA, ALOX5, AMPD3, ANXA11, AOAH, AP5B1, APBB1IP, APOBR, AQP9, ARAP1, ARHGAP27, ARHGAP30, ARHGAP4, ARHGAP45, ARHGEF1, ARHGEF2, ARRB2, BCL3,
C5AR1, CCR1, CCR5, CD4, CD40, CD53, CDC42SE1, CEBPB, CHST15, CORO1A, CORO7, CSF2RB, CSK, CTDSP1, CTSS, CTSZ, CYBA, CYTH1, CYTH4, DHX58, DOCK2, EFHD2, EHBP1L1, EHD1, ELF4,
ELL, EMILIN2, EML3, FCGRT, FERMT3, FGR, FMNL1, FURIN, GAK, GBP2, GMIP, GNAI2, GPSM3, GRAMD1A, GRK2, GRN, HCK, HCLS1, HELZ2, HLA-A, HLA-B, HLA-C, HLA-E, IFNGR2, IL10RA,
IL17RA, IL4R, IL6R, IRF1, IRF5, IRF9, ISG20, ITGAX, KLF13, LAPTM5, LCP1, LCP2, LGALS9, LILRA6, LILRB2, LILRB3, LILRB4, LITAF, LRP10, LRRC25, LSP1, LYN, MAN2B1, MAPKAPK2, MGAT1,
MOB3C, MPEG1, MVP, MX2, MYD88, MYO1F, MYO1G, MYO9B, NADK, NBEAL2, NCF1, NCF1B, NCF1C, NCF2, NCF4, NCKAP1L, NFAM1, NFKB1, NFKB2, NINJ1, NLRC5, NOD2, NPL, OGFR, OSCAR,
PARP10, PARP12, PARVG, PFKFB3, PIK3AP1, PIK3CD, PIK3R5, PILRA, PIM3, PLCB2, PLEKHO1, PLEKHO2, PPM1M, PPP1R18, PRKCD, PSAP, PTK2B, PTPN6, RAC2, RAPGEF1, RASSF5, RELB, RHOG, RIN3, RNF19B,
RPS6KA1, RUNX3, SBNO2, SECTM1, SELPLG, SH3BP1, SIGLEC1, SIGLEC9, SIPA1, SIRPA, SLAMF7, SLC15A3, SLC43A2, SMAP2, SPI1, SQOR, STAT5A, STAT6, STK40, STX11, STXBP2, SUN2, TAP1, TBXAS1, TCIRG1,
TFEB, TGFB1, THEMIS2, TICAM1, TLR2, TLR8, TMEM127, TNFAIP2, TNFRSF14, TNFRSF1B, TNIP1, TOM1, TPP1, TRAF1, TRIM25, TYK2, TYMP, TYROBP, UNC93B1, VASP, VAV1, VSIR, WAS, WIPF1, ZC3H12A

Gene list: Birdshot chorioretinopathy
